acquired immunodeficiency syndrome;
Homo sapiens, Harmonizome dataset GAD Gene-Disease Associations

A Human immunodeficiency virus infectious disease that results_in reduction in the numbers of CD4-bearing helper T cells below 200 per µL of blood or 14% of all lymphocytes thereby rendering the subject highly vulnerable to life-threatening infections and cancers, has_material_basis_in Human immunodeficiency virus 1 or has_material_basis_in Human immunodeficiency virus 2, which are transmitted_by sexual contact, transmitted_by transfer of blood, semen, vaginal fluid, pre-ejaculate, or breast milk, transmitted_by congenital method, and transmitted_by contaminated needles. Opportunistic infections are common in people with AIDS. (Human Disease Ontology, DOID_635)

Set type: disease
Association: gene-disease associations curated from genetic association studies
Measurement: genetic association by data aggregation from genome-wide association and other genetic association studies

Genes (7):
ABCB1, CCR2, CCR5, CX3CR1, CXCL12, IL10, XRCC1
